Organism: Sus scrofa
Source: Gene Ontology annotations
Aspect: biological process
Evidence codes: IEA electronic annotation; ISS sequence or structural similarity

Genes annotated directly (2):
- ATP2B4 (ATPase plasma membrane Ca2+ transporting 4): involved in, IEA
- LMNA (lamin A/C): involved in, ISS

GO term: negative regulation of cardiac muscle hypertrophy in response to stress
Any process that stops, prevents or reduces the frequency, rate or extent of cardiac muscle hypertrophy in response to stress.
Identifier: GO:1903243
Synonyms: down regulation of cardiac muscle hypertrophy in response to stress; down-regulation of cardiac muscle hypertrophy in response to stress; downregulation of cardiac muscle hypertrophy in response to stress
Parent terms: is a negative regulation of cardiac muscle hypertrophy; is a negative regulation of cardiac muscle adaptation; is a regulation of cardiac muscle hypertrophy in response to stress
Regulates: negatively regulates cardiac muscle hypertrophy in response to stress
